Organism: Escherichia coli K-12
Source: Gene Ontology annotations
Aspect: molecular function
Evidence codes: IBA biological aspect of ancestor; IDA direct assay; IEA electronic annotation; IMP mutant phenotype; ISM sequence model

Genes annotated directly (30):
- trxB (thioredoxin reductase): enables, IDA PMID:2644268; IEA
- preT (dihydropyrimidine dehydrogenase (NAD(+)) subunit PreT): contributes to, IDA PMID:34097066
- poxB (pyruvate oxidase): enables, IDA PMID:6752142; IEA
- nirB (nitrite reductase (NADH) large subunit): enables, IDA PMID:7030314; IEA
- glf (UDP-galactopyranose mutase): enables, IDA PMID:8576037; IBA
- ndh (NADH:quinone oxidoreductase II): enables, IDA PMID:2679883; IDA PMID:7020757
- cysJ (sulfite reductase, flavoprotein subunit): enables, IMP PMID:10860732; IDA PMID:7657631; IEA; IBA
- paoB (aldehyde dehydrogenase, FAD-binding Fe-S subunit): enables, IDA PMID:19368556; IEA
- mnmG (5-carboxymethylaminomethyluridine-tRNA synthase subunit MnmG): enables, IDA PMID:17062623; IEA
- lhgD (L-2-hydroxyglutarate dehydrogenase): enables, IDA PMID:18390652; IEA
- murB (UDP-N-acetylenolpyruvoylglucosamine reductase): enables, IDA PMID:8448160; IEA; IBA
- rclA (cupric reductase RclA): enables, IDA PMID:31988242; IBA; IEA
- mqo (malate:quinone oxidoreductase): enables, IDA PMID:368072
- norW (NADH:flavorubredoxin reductase): enables, IDA PMID:16100392
- nfeF (NADPH-dependent Fe(3(+))-chelate reductase): enables, IDA PMID:18765906
- ydiJ (D-2-hydroxyglutarate dehydrogenase): enables, IDA PMID:25117543; IEA; IBA
- bluF (blue light- and temperature-regulated antirepressor BluF): enables, IDA PMID:9857073
- dld (quinone-dependent D-lactate dehydrogenase): enables, IDA PMID:4575624; IDA PMID:4582730; IEA
- hcr (NADH oxidoreductase): enables, IDA PMID:10651802
- sdhA (succinate:quinone oxidoreductase, FAD binding protein): enables, IDA PMID:12560550; IEA
- glpA (anaerobic glycerol-3-phosphate dehydrogenase subunit A): enables, IDA PMID:6792201; IEA; ISM PMID:3286606
- paaE (phenylacetyl-CoA 1,2-epoxidase, reductase subunit): enables, IDA PMID:21247899; IBA; IEA
- sthA (soluble pyridine nucleotide transhydrogenase): enables, IDA PMID:9922271; IBA
- nadB (L-aspartate oxidase): enables, IDA PMID:8706749
- gcl (glyoxylate carboligase): enables, IBA
- putA (fused DNA-binding transcriptional repressor/proline dehydrogenase/1-pyrroline-5-carboxylate dehydrogenase PutA): enables, IDA PMID:1618807
- lpd (lipoamide dehydrogenase): enables, IDA PMID:4863745; IEA; IBA
- solA (N-methyl-L-tryptophan oxidase): enables, IDA PMID:18186483; IEA
- cbrA (colicin M resistance protein): enables, IDA PMID:22773789
- mdaB (NADPH:quinone oxidoreductase MdaB): enables, IDA PMID:16630630

Genes annotated directly: enables, IEA; IBA (7):
- fixB (putative electron transfer flavoprotein FixB)
- gor (glutathione reductase (NADPH))
- ilvB (acetohydroxy acid synthase I subunit IlvB)
- ilvI (acetolactate synthase/acetohydroxybutanoate synthase, catalytic subunit)
- ydiR (putative electron transfer flavoprotein subunit YdiR)
- ygcQ (putative flavoprotein)
- ygcU (putative FAD-containing dehydrogenase)

Genes annotated directly: enables, IEA (24):
ahpF, betA, caiA, cvrA, dusA, dusB, dusC, fadE, frdA, glcD, glcE, mnmC, paeA, ubiF, ubiH, ubiI, wrbA, xdhB, ybeX, ydiO, yegH, yfjD, ygfM, yoaE

Further genes annotated to more specific terms (9):
phr, metF, ydiS, fpr, glpD, hmp, fixC, mhpA, fadH

GO term: flavin adenine dinucleotide binding
Binding to FAD, flavin-adenine dinucleotide, the coenzyme or the prosthetic group of various flavoprotein oxidoreductase enzymes, in either the oxidized form, FAD, or the reduced form, FADH2.
Identifier: GO:0050660
Synonyms: FAD or FADH2 binding; flavine-adenine dinucleotide binding
Parent terms: is a nucleotide binding; is a anion binding
Child terms with annotated genes: FAD binding (29)
